Nhlrc4
Mus musculus, miEAA, NPInter mature

microRNAs (33):
mmu-miR-182-5p, mmu-miR-16-5p, mmu-miR-329-3p, mmu-miR-195a-5p, mmu-miR-133b-3p, mmu-miR-362-5p, mmu-miR-503-5p, mmu-miR-96-5p, mmu-miR-103-3p, mmu-miR-423-3p, mmu-miR-18b-5p, mmu-miR-370-3p, mmu-miR-107-3p, mmu-miR-6367, mmu-miR-665-3p, mmu-miR-6419, mmu-miR-322-5p, mmu-miR-187-3p, mmu-miR-382-5p, mmu-miR-6342, mmu-miR-18a-5p, mmu-miR-346-5p, mmu-miR-1193-3p, mmu-miR-15a-5p, mmu-miR-133c,
mmu-miR-6353, mmu-miR-6921-5p, mmu-miR-1907, mmu-miR-193a-3p, mmu-miR-15b-5p, mmu-miR-335-5p, mmu-miR-497a-5p, mmu-miR-138-5p
